# aminoacyl-tRNA metabolism involved in translational fidelity

Organism: Schizosaccharomyces pombe
Source: Gene Ontology annotations
Aspect: biological process
Evidence codes: IEA electronic annotation

Any process which detects an amino-acid acetylated tRNA is charged with the correct amino acid, or removes incorrect amino acids from a charged tRNA. This process can be performed by tRNA synthases, or by subsequent reactions after tRNA aminoacylation.

Genes annotated directly: involved in, IEA (9):
- irs1 (isoleucine--tRNA(Ile) ligase Irs1)
- SPOM_SPAC4G8.09 (leucine--tRNA (Leu) ligase)
- dtd1 (D-Tyr-tRNA deacylase)
- vrs1 (valine--tRNA (Val) ligase Vrs1/Vas1)
- ism1 (isoleucine--tRNA (Ile) ligase)
- ala1 (alanine--tRNA (Ala) ligase Ala1)
- vrs2 (valine--tRNA (Val) ligase Vrs2/Vas2)
- lrs1 (leucine--tRNA (Leu) ligase Lrs1)
- prs1 (proline--tRNA (Pro) ligase Prs1)

Identifier: GO:0106074
Parent terms: is a tRNA metabolic process; is a regulation of translational fidelity
